Gene list: BL8369 (NFYA)
Species: Homo sapiens
Database: Harmonizome dataset NURSA Protein Complexes
Set type: protein complex
Association: protein-protein complex associations by identification of protein in complex recovered using IP-MS
Measurement: protein complex by immuno-precipitation followed by mass spectrometry

Genes (74):
ACTG2, ARFGAP2, BACC1, C4B, CCAR2, CCT2, CNOT1, COPZ1, CPAMD8, CPED1, CRBN, CUEDC2, DCD, DDX17, DDX5, DENND4B, DSP, EEF1A1, FLNA, GCN1, H2BC10, H4C1, HNRNPU, HSD17B4, HSP90AA1,
HSP90AB1, HSPA1B, HSPA1L, HSPA2, HSPA5, HSPA6, HSPA8, HSPB1, IGSF22, LMNA, LSM6, MAD1L1, MORC2, MYBL2, NFYA, NFYB, NFYC, NUMA1, PARP1, PBRM1, PCBP2, PCBP3, PIH1D2, PRKDC, RACGAP1,
RAD51, RAVER1, RBBP7, RFC4, RIF1, RPL8, RRN3, RUVBL2, SEPTIN2, SEPTIN9, SMARCA5, SMARCE1, STRA13, TUBA1C, TUBA3E, TUBB, TUBB2A, TUBB4B, TUBB6, TUBB7P, UBA52, VIM, XRCC5, XRCC6
